# PMC6428271-pone.0213813.s007.xlsx-LPS anti-IL-10 Significant GOs-ensembl IRF6

Organism: Homo sapiens
Source: Enrichr library Rummagene transcription factors
Set type: gene sets mined from supplementary tables of open-access papers
Resource: https://rummagene.com/

Genes (103):
A2M, ACTB, ACTC1, ACTN4, AHCY, AHSG, ANP32B, ANXA2, ANXA2P2, ANXA6, APOA1, ATP5F1A, ATP5F1B, CALR, CAP1, CAPG, CAPZA1, CCT6A, CCT8, CFL1, CLIC1, EIF2S1, FABP5, FABP5P3, FAH,
GAPDH, GDI2, GSTO1, H1-3, H1-4, H2AZ2, H2BC13, HAT1, HMGB1, HMGN2, HNRNPA3, HNRNPF, HP1BP3, HSP90AA1, HSP90AA4P, HSPA5, HSPA8, HSPA9, HSPB1, HSPD1, HSPE1, MTPN, MYH9, NUCLEOLIN, P4HB,
PCBP1, PDIA6, PGAM1, PGAM4, PGD, PGK1, PPIB, PRDX1, PRDX6, PSMD3, RNH1, RPL10A, RPL14, RPL15, RPL23, RPL23A, RPL27, RPL28, RPL34, RPL4, RPL6, RPL7, RPL7A, RPL9, RPS18,
RPS19, RPS28, RPS3, RPS3A, S100A4, S100A6, SFPQ, SLC25A5, SNRPD3, SNRPE, SOD1, SRM, SYNCRIP, TF, TKT, TMSB4X, TPI1, TRIM28, TUBA1B, TUBA4A, TUBB, TUBB4B, TXN, USP35, XRCC5,
YWHAB, YWHAE, YWHAG

Study: PMC6428271
